Splenic Marginal Zone B-Cell Lymphoma
Homo sapiens, DisGeNET, all sources

UMLS: C0349632
Class: Neoplastic Process

Score 0.1 to 0.3 (1):
TP53

Score below 0.1, mostly text-mined (92):
NOTCH2 BRAF CCND1 IGH MYD88 BIRC3 BCL2 FCER2 KLF2 IGHV3-69-1 IGHV1-2 LOC102723407 LOC102724971 MS4A1 IKBKB IRF5 TNFAIP3 TCL1A MALT1 TLR9 KRT20 BCL6 BTK SERPING1 CCND2
CD22 CD80 TNFRSF8 CD38 CDK6 CREBBP EPHB2 ERCC3 FUT4 CXCR3 IFNA1 IFNA13 IL2RA ISG20 LTB MME NCAM1 NFKB2 NOTCH1 PAX5 PIK3CD PLAT POU2F2 MAPK1 PTPRC
RB1 SLC7A4 SLC22A2 SOX11 SYK TERT TGFB1 TRAF3 KMT2D CLLS2 ARID1A BHLHE40 TCL1B KMT2B PDE10A SMUG1 FOXP1 B3GAT1 SGSM3 IGHV3OR16-7 IGHV4-39 IGHV3-52 IGHV3-21 IGHV1-69 IGKV3-20
TLR7 POLE3 ZNF608 MIB1 SMYD1 AMOTL1 CENPX CYP4V2 SLC35B2 MIR15A MIR16-1 MIR182 MIR223 MIR26B RUMY2 RUMY1 H3P11
